TG(16:0/18:3(9Z,12Z,15Z)/20:5(5Z,8Z,11Z,14Z,17Z))
Homo sapiens, Harmonizome dataset HMDB Metabolites of Enzymes

Link: http://www.hmdb.ca/metabolites/HMDB44497
Set type: metabolite
Association: protein-metabolite associations by manual literature curation
Measurement: association by literature curation

Genes (34):
APOE, P4HB, PNLIP, MTTP, APOA1, PNPLA4, APOA4, LIPE, CD36, APOC3, CPT2, PNLIPRP2, PNLIPRP1, LIPG, LIPF, APOA5, CPT1B, LPL, DGAT1, MOGAT1, LIPA, MOGAT3, PLB1, CES1, PNPLA3,
CETP, DGAT2, LIPC, MGLL, SLC27A1, MOGAT2, APOB, CEL, CPT1A
